# Eye Neoplasms

Organism: Mus musculus
Source: Rat Genome Database disease ontology annotations
Further genes annotated only to more specific terms: 822
Evidence codes: IEP expression pattern; IMP mutant phenotype; ISO sequence orthology

Tumors or cancer of the EYE.

Genes annotated directly (4):
- Trp53 (transformation related protein 53): IMP PMID:21504908
- Acvr1 (activin A receptor, type 1): IMP PMID:21504908
- Kdr (kinase insert domain protein receptor): ISO from CTD PMID:35917945
- Ccl2 (C-C motif chemokine ligand 2): IEP PMID:18958307

Identifier: DOID:9004059
Synonyms: eye neoplasm; neoplasm of eye; neoplasm of eye proper; ocular tumor
Parent terms: is a eye disease; is a Neoplasms by Site
Child terms with annotated genes: eyelid benign neoplasm (2); ocular cancer (819); Ocular Paraneoplastic Syndromes (1); Retinal Neoplasms (22); Uveal Neoplasms (797); Conjunctival Neoplasms (2)
